Organism: Homo sapiens
Source: Harmonizome dataset TargetScan Predicted Nonconserved microRNA Targets
Set type: microRNA
Association: target gene-microRNA associations predicted using nonconserved miRNA seed sequences
Measurement: association by computational motif search

Genes (443):
NSUN3, GPS1, ANKRD10, MGAT5B, MFAP4, PCDHB9, ADO, IMPA1, NECAB2, CCDC110, PRSS35, H2BC21, PGBD2, PDCD2, PDXDC1, AP1S2, TEX38, OTOGL, ATP6V1C2, HTR1F, SERPINB11, POLR1D, GGCX, HVCN1, MAP10,
ZDHHC15, ATP11AUN, CDC6, ARL8B, MFAP3L, GCC1, ITGAL, INTS6, EMC8, TXNDC17, SMIM8, TCF7, TM9SF3, VMAC, ADAMTS8, AP5Z1, TMEM156, IL20RA, TMEM165, STS, HRAS, CD38, BAZ2A, SLC25A48, IRF5,
NELL2, CCDC13, CDSN, GOLGA2, XPA, BTN3A3, TMPRSS11E, IFT22, RPL10, SLC7A11, PROCA1, SMIM13, APBA1, KLHL25, HARS2, NBPF14, PES1, ADGRA1, TNR, BTN3A1, SLC6A7, DIABLO, CD1C, SLC6A6, PRKCE,
LMF1, ARSA, RASSF1, SAMD11, RAC1, CHST6, JAGN1, MATCAP1, TMEM26, ANKRD13A, FLNB, RAB3B, ARPP21, TXN2, RILPL1, DYNC1I1, ANTXR1, SLC35F2, CDC42EP1, ITSN1, ARHGEF5, ARPC5L, ALG1L2, CELSR3, NBN,
MYO18B, RTF2, CLPB, SRGAP2, YARS1, GCGR, STRN4, C11orf21, NKAIN1, GMDS, HKDC1, PSD2, STK11, NTM, CLCF1, PLEKHA8, SOBP, PSEN1, LPL, MTNR1B, HOXC13, LYST, TBC1D9B, AFF2, LPAR2,
ADAMTS16, TMEM105, OR2C3, TNFAIP1, SUN1, NDUFAF8, FGFR3, BMS1, PLEKHO2, P2RX1, FOXL2NB, SSTR3, TXNDC15, EPG5, WNT7B, SHOX, PTAFR, ZNF500, NSUN2, TTYH2, ZBTB8B, UBN1, BABAM2, SOX11, CRNN,
STK16, RNF19A, QSOX2, PLG, PVR, TRIM9, ADM, ELN, MTF1, FOXL2, PRR3, RND1, KDM4A, SYNGR1, LRRTM3, WASL, SLC9A2, PLAC4, TMEM18, CHMP1A, VENTX, TCP11L2, IL20RB, DDX18, PLGLB1,
PLGLB2, RGMA, GATA5, SMYD1, POLDIP3, AGRN, ZXDC, ECT2L, SENP2, SHE, LPIN2, TOMM70, PRMT5, KLK2, WWC3, NHSL3, CSRNP1, RPL27A, HS6ST3, CAMSAP2, COMT, ZBTB46, ZCWPW1, WDTC1, TMEM254,
PMPCB, RASA3, SLC60A2, MRPS2, FGFRL1, C2CD4C, KCTD6, LMTK2, ALG10, ZNF543, B3GAT2, AMOT, LIN54, PFAS, TXNL4B, ALG10B, VAPB, FUT6, TCF24, ASB8, ERMAP, MAPK14, PCK1, COG3, FAXDC2,
MYBBP1A, PJVK, KCNK3, CISD3, CDC42BPA, SLC2A14, HMGCL, PSMA4, SMU1, TMEM71, LINC02898, NBPF15, KCNC3, CD93, PCYT2, TSPAN6, SH3BP4, KCNS3, TCHP, CTSK, FUT3, SPTLC2, RP2, S1PR5, CEP41,
PPP1R14B, H6PD, RPEL1, LUZP6, CLEC3B, NIPAL4, PTPN2, MITF, AICDA, STMN3, KCNK2, HSD3B7, CCM2, SLC38A1, ZNF549, SERPINB8, CFAP90, POLG, CASP3, ZNF555, DCLK3, ID4, SLC31A1, ZNF721, ZNF629,
CPTP, TMEM63B, TMEM88, MAP3K21, PDCD6, WIF1, MAPKAPK5, MTMR3, SRCIN1, ZNF772, HTRA4, SLC2A3, LOC100533997, ZRANB1, COX7C, PAPLN, MBNL3, UNKL, MRPS7, HAP1, CTSC, PRR11, SLC1A3, CDK5RAP2, PAK6-AS1,
IL17RA, PRKD3, OLIG1, NOL9, ZNF709, PTPRJ, THNSL1, RBMX, SPAG11B, HMGN2, SSX3, CAP1, SMDT1, ARNT2, MAGEA5P, PLXDC2, CSF2RB, PHF21B, SH2D5, ENOX2, PLPPR4, LCE6A, GSG1, CCBE1, P2RY2,
WNT1, LIF, PTPRG, LIMK2, CD300E, SPEG, MYH14, KISS1R, PSMF1, CCL8, DHX32, KIAA1143, IRF8, LILRA4, HCN3, PANK1, GAB3, KRTAP5-9, LYPD6, PGM2L1, CLEC2D, C12orf43, ERI2, ARF6, HIC2,
GINS2, KRTAP12-2, RTN4RL1, ERO1B, PPM1L, NOL10, MSTN, SH3TC2, GDF10, FAM171B, ADCY5, KRTAP12-1, CD84, NEK7, SLC36A1, CEP170B, IMP3, TCHHL1, PARVB, OSBPL6, EIF5AL1, ZBTB40, TVP23C-CDRT4, SACK1A, FHDC1,
PPARA, TANGO6, VCAN, ANKS6, SYN2, EIF2B1, B3GALT2, ANKS4B, CDRT4, ACBD3, SPRY3, KIT, MYCBP, XTBD1, TRIM32, GSTT2B, CAVIN3, LYSMD4, NHLH2, UGT3A1, IL16, SWAP70, RARG, LY6K, TRPC5,
DOK1, CHTF8, GABRA1, TRIM33, ENPP6, FMNL2, PPP1R8, GSTT2, DNAJC9, CA10, KDELR2, EYA4, ZNF514, TENT5A, PEAR1, C22orf46P, LEPROTL1, TMEM106A, SLC22A15, ELOVL2, FCRL5, TKTL2, RXFP2, SNTB1, YY2,
HIPK1, ARHGAP45, NSG1, KCNK17, SPATA6, KIF1B, PDSS2, MYEOV, DHX34, SLC50A1, ITIH5, HCP5, DPYSL3, RABGAP1, ATP6V0A1, GPKOW, SYNJ2, TMEM64

Set: hsa-miR-3130-3p
Link: http://www.targetscan.org/cgi-bin/targetscan/vert_70/targetscan.cgi?mirg=hsa-miR-3130-3p
